type II interferon binding
Gallus gallus, Gene Ontology annotations

Binding to type II interferon, also known as interferon-gamma.

Identifier: GO:0019964
Synonyms: IFN-gamma binding; IFNG binding
Parent terms: is a interferon binding
Aspect: molecular function
Evidence codes: ISS sequence or structural similarity

Genes annotated directly (1):
- KLHL20 (kelch like family member 20): enables, ISS
